Organism: Homo sapiens
Source: Harmonizome dataset NURSA Protein Complexes
Set type: protein complex
Association: protein-protein complex associations by identification of protein in complex recovered using IP-MS
Measurement: protein complex by immuno-precipitation followed by mass spectrometry

Genes (40):
- EEF1G (eukaryotic translation elongation factor 1 gamma)
- NDRG1 (N-myc downstream regulated 1)
- TPD52L2 (TPD52 like 2)
- TUBA1C (tubulin alpha 1c)
- DLST (dihydrolipoamide S-succinyltransferase)
- UBC (ubiquitin C)
- PDHX (pyruvate dehydrogenase complex component X)
- HSPA6 (heat shock protein family A (Hsp70) member 6)
- NF1 (neurofibromin 1)
- HSPA5 (heat shock protein family A (Hsp70) member 5)
- RARS1 (arginyl-tRNA synthetase 1)
- RPIA (ribose 5-phosphate isomerase A)
- UBQLN1 (ubiquilin 1)
- PRKAR2A (protein kinase cAMP-dependent type II regulatory subunit alpha)
- EEF1A1 (eukaryotic translation elongation factor 1 alpha 1)
- HSPA1A (heat shock protein family A (Hsp70) member 1A)
- DLAT (dihydrolipoamide S-acetyltransferase)
- ACTB (actin beta)
- RCOR1 (REST corepressor 1)
- HSPA8 (heat shock protein family A (Hsp70) member 8)
- FHL3 (four and a half LIM domains 3)
- VIM (vimentin)
- DIRAS2 (DIRAS family GTPase 2)
- TUBB4B (tubulin beta 4B class IVb)
- PCBP1 (poly(rC) binding protein 1)
- TUBB2B (tubulin beta 2B class IIb)
- HNRNPU (heterogeneous nuclear ribonucleoprotein U)
- TUBB6 (tubulin beta 6 class V)
- TRIP13 (thyroid hormone receptor interactor 13)
- HSPA1L (heat shock protein family A (Hsp70) member 1 like)
- HSP90AB1 (heat shock protein 90 alpha family class B member 1)
- KDM1A (lysine demethylase 1A)
- CCT8 (chaperonin containing TCP1 subunit 8)
- SNX8 (sorting nexin 8)
- HSPB1 (heat shock protein family B (small) member 1)
- HSPA4 (heat shock protein family A (Hsp70) member 4)
- TUBB (tubulin beta class I)
- UNC13B (unc-13 homolog B)
- GSTP1 (glutathione S-transferase pi 1)
- TUBB3 (tubulin beta 3 class III)

Set: BL5902 (MARVELD2)
